chromatin binding
Sus scrofa, Gene Ontology annotations

Binding to chromatin, the network of fibers of DNA, protein, and sometimes RNA, that make up the chromosomes of the eukaryotic nucleus during interphase.

Identifier: GO:0003682
Parent terms: is a binding
Child terms with annotated genes: chromatin DNA binding (74); nucleosome binding (41); promoter-specific chromatin binding (50)
Aspect: molecular function
Evidence codes: IBA biological aspect of ancestor; IEA electronic annotation; ISS sequence or structural similarity

Genes annotated directly (5):
- TFAM (transcription factor A, mitochondrial): enables, ISS; IEA
- CGAS (cyclic GMP-AMP synthase): enables, ISS; IBA; IEA
- SMC2 (structural maintenance of chromosomes 2): contributes to, IEA | enables, IBA
- SMC4 (structural maintenance of chromosomes 4): contributes to, IEA
- MED1 (mediator complex subunit 1): enables, ISS; IEA

Genes annotated directly: enables, IEA (221):
ARID3C, NFKB1, DMRT1, CAMTA2, POLD1, CALCOCO1, TTC5, SSRP1, IKZF5, MTA1, CDC6, BCAS3, ESR1, RELA, NFAT5, RAG2, ZC3H4, GATA4, MSGN1, MCM8, GLYR1, CDYL, NEUROG1, POU1F1, MLLT10,
CENPB, NCOA2, SIRT6, EBF2, YAP1, BAHCC1, ZEB1, SMAD2, PHF8, NELFE, SMARCC2, ASCL1, MEIS3, PATZ1, PRKAA2, SOX10, SKIL, SRF, SMAD6, POU4F1, GLI2, ORC1, PTF1A, MEIS1, ASF1A,
ATF5, NCOA1, FABP1, MTA2, CDT1, DNAJC2, NONO, PARP2, KDM3A, BEND6, FANCM, MAPK15, SATB2, TSHZ3, HOXD13, NKX2-5, MORC2, ONECUT1, KLF14, MNT, APTX, CBX4, PKNOX1, MSH6, POLQ,
CREBBP, GLI3, SATB1, FOSL2, ASH1L, BRD4, HPF1, RCOR1, FUS, SAFB, PRDM8, DLX1, HINFP, POLR1A, MED12, SKOR2, JUN, RARG, SFPQ, GATA6, ARID3A, KMT5C, LDB1, TDRD3, SMC3,
MTA3, A0A287A617, ZNF445, MLH1, DDX11, RCC1, MPHOSPH8, PITX2, RBPJL, ARX, HDAC4, RNF168, PUS1, SOX14, SIN3B, HOXC13, ADNP, OVOL2, HDAC3, NCOA5, MCM3AP, HOXD10, BAP1, KAT2B, MEIOB,
CITED1, SMC1A, CTNNB1, NR5A1, CDK1, KAT2A, USP51, JARID2, GATA1, UBE2T, MSH2, POLR2B, E2F4, TNRC18, KMT2A, JDP2, MBD2, NOTCH1, GRWD1, TAL1, EPOP, PRMT6, EP300, GABPA, TRIM66,
LOC102165761, ZNHIT1, PELP1, RARA, HNF4A, TP63, ZNF274, TTC21B, RERE, GPER1, SIRT2, SREBF1, AUTS2, SUZ12, SHMT2, SMAD4, CEBPA, MITF, CBX2, OBI1, FEZF2, TOP2A, ISL1, NANOG, NFIA,
RNF8, PBX2, NUPR1, YBX1, BARX2, UPF1, HSF1, NEUROD1, ATRX, HCFC1, DLX2, IFT74, ATF2, GMNN, DNMT1, TOX3, TGIF1, POU4F2, MEOX1, DHX30, FOXA1, HESX1, KAT5, SUPT5H, NFATC2,
PARP1, TRIM24, POLR3A, POLG, RPA1, DLX3, ERG, NKAPL, SMARCC1, POLE, POU5F1, CCNT2, ATXN7, POLR3D, KDM8, MCM9, NSD2, RNF20, PDX1, SVEP1, SIN3A

Genes annotated directly: enables, IBA (70):
- ASXL3 (ASXL transcriptional regulator 3)
- SFMBT2 (Scm like with four mbt domains 2)
- TTF1 (transcription termination factor 1)
- WDHD1 (WD repeat and HMG-box DNA binding protein 1)
- NCAPH2 (non-SMC condensin II complex subunit H2)
- NPM1 (nucleophosmin 1)
- ATXN1L (ataxin 1 like)
- L3MBTL2 (L3MBTL histone methyl-lysine binding protein 2)
- NAP1L1 (nucleosome assembly protein 1 like 1)
- PHC2 (polyhomeotic homolog 2)
- NAP1L4 (nucleosome assembly protein 1 like 4)
- CHD7 (chromodomain helicase DNA binding protein 7)
- MBD5 (methyl-CpG binding domain protein 5)
- CHD6 (chromodomain helicase DNA binding protein 6)
- LOC106506652 (putative testis-specific Y-encoded-like protein 3)
- STAG2 (STAG2 cohesin complex component)
- L3MBTL1 (L3MBTL histone methyl-lysine binding protein 1)
- SCML2 (Scm polycomb group protein like 2)
- MRNIP (MRN complex interacting protein)
- PHF19 (PHD finger protein 19)
- A0A287AVJ3
- PHF1 (PHD finger protein 1)
- NCAPH (non-SMC condensin I complex subunit H)
- RAD21 (RAD21 cohesin complex component)
- A0A287BC38
- CHD2 (chromodomain helicase DNA binding protein 2)
- MBTD1 (mbt domain containing 1)
- ATAD2 (ATPase family AAA domain containing 2)
- ATAD2B (ATPase family AAA domain containing 2B)
- TSPYL4 (TSPY like 4)
- CBX6 (chromobox 6)
- TADA2B (transcriptional adaptor 2B)
- NAP1L3 (nucleosome assembly protein 1 like 3)
- SAMD1 (sterile alpha motif domain containing 1)
- TAF2 (TATA-box binding protein associated factor 2)
- RING1 (ring finger protein 1)
- MTF2 (metal response element binding transcription factor 2)
- NPM3 (nucleophosmin/nucleoplasmin 3)
- PHF21A (PHD finger protein 21A)
- KAT6A (lysine acetyltransferase 6A)
- HMGN1 (high mobility group nucleosome binding domain 1)
- SAMD7 (sterile alpha motif domain containing 7)
- STAG3 (STAG3 cohesin complex component)
- TSPYL5 (TSPY like 5)
- TSPYL2 (TSPY like 2)
- EP400 (E1A binding protein p400)
- CBX1 (chromobox 1)
- POLA1 (DNA polymerase alpha 1, catalytic subunit)
- A0A287AM16
- SAMD11 (sterile alpha motif domain containing 11)
- TADA2A (transcriptional adaptor 2A)
- SMARCA5 (SWI/SNF related, matrix associated, actin dependent regulator of chromatin, subfamily a, member 5)
- PAF1 (PAF1 homolog, Paf1/RNA polymerase II complex component)
- A0A5G2QK72
- A0A8W4FG93
- CDC45 (cell division cycle 45)
- TSPYL1 (TSPY like 1)
- NPM2 (nucleophosmin/nucleoplasmin 2)
- ASXL2 (ASXL transcriptional regulator 2)
- MLLT1 (MLLT1 super elongation complex subunit)
- HMGN2 (high mobility group nucleosomal binding domain 2)
- REC8 (REC8 meiotic recombination protein)
- SCML4 (Scm polycomb group protein like 4)
- SCMH1 (Scm polycomb group protein homolog 1)
- SFMBT1 (Scm like with four mbt domains 1)
- KAT7 (lysine acetyltransferase 7)
- SMARCAD1 (SWI/SNF-related, matrix-associated actin-dependent regulator of chromatin, subfamily a, containing DEAD/H box 1)
- CHD3 (chromodomain helicase DNA binding protein 3)
- CHD5 (chromodomain helicase DNA binding protein 5)
- HMGN4 (high mobility group nucleosomal binding domain 4)

Genes annotated directly: enables, IBA; IEA (27):
- L3MBTL3 (L3MBTL histone methyl-lysine binding protein 3)
- LRWD1 (leucine rich repeats and WD repeat domain containing 1)
- LOC100154405 (actin-related protein T1)
- TRIM28 (tripartite motif containing 28)
- MEN1 (menin 1)
- TICRR (TOPBP1 interacting checkpoint and replication regulator)
- WDR82 (WD repeat domain 82)
- FAAP24 (FA core complex associated protein 24)
- WAC (WW domain containing adaptor with coiled-coil)
- MECP2 (methyl-CpG binding protein 2)
- SMARCA1 (SWI/SNF related, matrix associated, actin dependent regulator of chromatin, subfamily a, member 1)
- MLLT3 (MLLT3 super elongation complex subunit)
- NAP1L2 (nucleosome assembly protein 1 like 2)
- URI1 (URI1 prefoldin like chaperone)
- ACTL6A (actin like 6A)
- MBD6 (methyl-CpG binding domain protein 6)
- KDM1A (lysine demethylase 1A)
- STAG1 (STAG1 cohesin complex component)
- AIRE (autoimmune regulator)
- ATXN1 (ataxin 1)
- ING5 (inhibitor of growth family member 5)
- MCMBP (minichromosome maintenance complex binding protein)
- STPG4 (sperm-tail PG-rich repeat containing 4)
- PHF13 (PHD finger protein 13)
- SMARCA4 (SWI/SNF related, matrix associated, actin dependent regulator of chromatin, subfamily a, member 4)
- NIPBL (NIPBL cohesin loading factor)
- CENPS (centromere protein S)

Genes annotated directly: enables, IEA; IBA (7):
- KLHDC3 (kelch domain containing 3)
- NKAP (NFKB activating protein)
- PBRM1 (polybromo 1)
- CRAMP1 (cramped chromatin regulator homolog 1)
- BAHD1 (bromo adjacent homology domain containing 1)
- DPPA2 (developmental pluripotency associated 2)
- DPPA4 (developmental pluripotency associated 4)

Genes annotated directly: enables, IEA; ISS (4):
EGR2, MYOD1, PRKAA1, SOX9

Genes annotated directly: enables, ISS (4):
- F1RTW1
- MEF2A (myocyte enhancer factor 2A)
- PPARG (peroxisome proliferator activated receptor gamma)
- STAT5B (signal transducer and activator of transcription 5B)

Further genes annotated to more specific terms (94):
PER1, TP53, IKZF3, RXRA, H1-8, ARID1A, MLLT6, PWP1, CHD1L, AHDC1, PPARGC1A, ERCC4, SETDB1, NUP98, PRDM14, GTF2B, MPO, HIRA, BMI1, VAX2, APEX1, H3-3A, NRL, TOX4, NEUROG3,
SBNO2, GTF2F1, EGR1, ZNF304, FOXC2, JMJD1C, PCGF1, KDM3B, TBR1, NR1H3, HMGN3, DNTTIP1, MYOG, KDM6B, NR3C1, RNF169, H1-0, RBL2, FOXO3, VAX1, H1-6, ACTR6, ERCC1, FOSL1, KDM6A,
IRF3, HP1BP3, ARID1B, SUPT6H, MACROH2A1, RBL1, INSM1, WDR13, RXRB, MSL2, STAT3, SAP30L, H2AZ1, EHMT2, FOXC1, TP73, HMGA2, H1-7, A0A287BQB1, ZNF750, STAT5A, WBP2, TAF10, ZNF609, HR,
PWWP3A, GRHL1, A0A8D0NER3, ATOH1, PCGF2, TOX, MORF4L2, TOX2, SBNO1, OGT, A0A8W4FHB9, POLE3, H1-3, LHX3, DHX9, SUPT16H, ATF4, LEMD2, MACROH2A2
